# FOXO3 (forkhead box O3)

Organism: Homo sapiens
Source: ChEA3 tissue library, lymphatic
Content: genes co-expressed with the factor in samples of this tissue

Co-expressed genes (300):
ZNF728 EPPK1 RNF150 PRUNE2 GLUL CPEB4 FKBP5 TNFRSF19 SHROOM3 AFF4 PCDHB5 RP11-299A16.1 DSC2 CFAP69 ARHGAP5 LGR4 ZNF840P LONRF1 CHPT1 ACP3 ZNF663P RP11-673D15.7 RP11-98H4.1 FGD4 LAMA3
SETD7 POTEC EHF PTPN13 GRHL2 AC009237.2 OR13K1P OSBPL1A RP11-346C16.6 HMGN1P12 WDFY3 AP1M2 RP11-241F15.3 USP54 SCARB2 ITPRID2 DSG2 OTUD7B TMEM125 TUB STX19 DBT DEUP1 PPP1CB DLG5
RP11-545A16.3 KIF1B KCTD3 MAOA APPL2 CARTPT RP11-137L10.5 ENDOD1 COX7B2 BPNT2 TMEFF2 VCY VCY1B GATA6 RP11-34H11.6 RP11-712B9.5 CMTM4 IGF2R ZNF519P2 OR8D1 MAGEA12 GPR158 OR13H1 AC133551.1 TP53TG3F
RP11-20I6.1 MAGEA3 ZFYVE16 ZNF519P3 NF1P1 CDS1 CARS1P2 AC142525.1 GARIN6 WWP1 MAGEA2 PPP2R3A RP11-32B5.2 HOXC13 GAGE12F GAGE12G RHOU IGHV1OR15-6 HOMER2 USP24P1 WDR72 RP11-241F15.10 MYO5C PLA2G4F DNASE2B
NF1P2 CTD-2265D6.2 GTF2IP3 RP11-476J6.1 RP11-419C19.1 GPRIN2 RP5-981L23.2 UAP1 ANK3 PATE3 ARHGEF26 BDP1 RP11-744O11.2 RP11-498E11.2 LIFR RP11-566K19.8 KCNMA1 GOLGB1 HTR2C RP11-419C19.3 TRPS1 C1orf21 EPHA6 ZBBX NDRG1
RP11-566K19.11 SLC9A2 FBXL17 LIMCH1 PCDH7 RBBP8NL APPBP2 IL1RAPL1 TNS1 NUDT12 LIN7A NFIA OR52E7P RP11-667M19.1 TSC22D1 PALS1 REPS2 DYNC2H1 STEAP2 MME ARHGAP6 NDUFS5P1 DICER1 SACK1A OR52E4
HIPK3 TACC1 RP11-274J7.3 ELOVL7 NF1P9 EFL1P2 C1orf116 ACSL1 OR1AA1P LPP OVOL2 PDE10A FOXA1 TRAM1L1 FHDC1 RP4-700A9.1 RP11-810K23.9 NBEAP1 CDC42EP4 PPP3CA PHF2P2 RP11-1315F8.2 OR8F1P CDRT15P10 MAFB
GLOD5 RPL12P20 RALGAPA1 PHACTR3 RP11-846F4.10 PKP3 ZBTB7C GAGE13 RP11-15B17.2 MTND2P11 RANBP3L ARFGEF3 PICALM RP11-139F4.2 ACACA RAB6C EGF GRK1 RP11-810K23.10 ARHGAP42P1 ZBTB41 SH3RF1 RNF225 CNTNAP4 NKX3-1
CLDN12 AC139103.1 PSD3 EEF1B2P8 CSAG1 GAGE1 MAGEA6 CDK19 TIMP3 BMPR1A MIA3 RP11-1J11.1 ZNF29P RP11-548K12.3 POTEI THRB RAB6C-AS1 AC003989.3 AR PLCB4 OR8B1P CH17-38B12.4 RP11-928F19.3 OR7E96P OR8G5
PURA SNX18P12 MAGEA2B SNX18P10 AMD1 PEG3 C9orf152 CRISPLD2 KB-1562D12.3 PJA2 KLKP1 VDAC2P1 KDM6A RP11-341B24.3 ADAMTS1 WNK3 CLDN7 SPTLC3 ARHGAP28 OR8B4 CYP4F30P PDGFRA RPS3P1 MAGEC2 MICU3
OR8G3 AC018865.11 RP11-497H16.8 ATP1A1 HOXB13 NLGN1 ETS2 GULP1 SLC4A4 LRP1 SYCE3 ABHD2 RP1-207H1.2 RP5-1100E15.4 BCAP31P1 AMELX WT1 RP11-108A14.2 SMAD4 ABCC4 FBXO16 PFKFB2 RP11-285M22.2 OR10D3 STEAP1
OR8D2 KIAA0232 USP53 SP9 CSAG4 ZNF648 ZNF471 C2CD2 CLGN RP11-241F15.1 SPDEF RPL31P20 RP11-140C18.2 CLDN8 PRKAR2B NETO1 SAV1 SCD CXADRP2 RP11-629O19.1 RP11-478B11.2 RP11-927P21.12 LDHAL6EP RP11-342L8.2 OR11J2P
